Organism: Homo sapiens
Source: Harmonizome dataset Sanger Dependency Map Cancer Cell Line Proteomics
Set type: cell line
Association: gene-cell line associations by differential expression of genes across cell lines
Measurement: protein expression by mass spectrometry

Higher abundance (100):
DNAJB6, UAP1, IL18R1, RPS3P1, EPS15L1, COPS7A, CROCC, YJU2, STAT3, PEA15, DCTN5, PRKAA1, ANKS1B, AMMECR1, MCM10, IVL, REXO2, BSDC1, AKR1B1, AAMDC, SLC34A2, BICD2, EPB41L2, AIDA, GOLGA3,
PSMC2, TRIP13, PSMC1, MAP3K20, IL18, C2CD2, BLVRA, PXN, PAPOLG, CNOT12, TRPV2, COMMD9, RAPGEF4, TUBA1C, SH3BGRL3, LIMA1, RABGEF1, VPS13C, SMAP1, CSRP1, SVIP, CLIC4, SPPL2A, SH3KBP1, NUDCD3,
RHOA, FAM114A1, CENPH, TUBB6, NAA40, NMRK2, RCHY1, AKT1S1, TYMP, CORO1C, RAPH1, TXNL1, HMGCS2, TMSB10, WDR4, POLRMT, CIT, TNS3, CDC42EP4, PSMD9, NAA35, ANLN, EEA1, SMS, EIF3I,
DYNLRB1, CFL2, PSMD2, EHD3, FLNC, VPS29, LOC105375357, FAM168A, GINS1, PECR, CAP2, LXN, CEP76, CAPS, BAG3, TXNRD1, CUTA, HMGN5, KCMF1, ZNF185, MEN1, UTP4, JMJD6, SOD2, RCN3

Lower abundance (100):
- ACTG1P22 (actin gamma 1 pseudogene 22)
- AGPS (alkylglycerone phosphate synthase)
- AK3 (adenylate kinase 3)
- ALG1 (ALG1 chitobiosyldiphosphodolichol beta-mannosyltransferase)
- BCAP29 (B cell receptor associated protein 29)
- BLTP3A (bridge-like lipid transfer protein family member 3A)
- C1QBP (complement C1q binding protein)
- CCDC97 (coiled-coil domain containing 97)
- CDK18 (cyclin dependent kinase 18)
- CEPT1 (choline/ethanolamine phosphotransferase 1)
- CHD5 (chromodomain helicase DNA binding protein 5)
- CLCN3 (Cl-/H+ antiporter 3)
- CNNM3 (cyclin and CBS domain divalent metal cation transport mediator 3)
- COX14 (cytochrome c oxidase assembly factor COX14)
- CPOX (coproporphyrinogen oxidase)
- CUTC (cutC copper transporter)
- DAZAP1 (DAZ associated protein 1)
- DDX24 (DEAD-box helicase 24)
- DHODH (dihydroorotate dehydrogenase (quinone))
- DHX8 (DEAH-box helicase 8)
- DKC1 (dyskerin pseudouridine synthase 1)
- DNAJB11 (DnaJ heat shock protein family (Hsp40) member B11)
- EYA3 (EYA transcriptional coactivator and phosphatase 3)
- EZH2 (enhancer of zeste 2 polycomb repressive complex 2 subunit)
- FAM162A (family with sequence similarity 162 member A)
- FBL (fibrillarin rRNA 2'-O-methyltransferase)
- FNIP2 (folliculin interacting protein 2)
- GIT1 (GIT ArfGAP 1)
- GNG5 (G protein subunit gamma 5)
- HNRNPL (heterogeneous nuclear ribonucleoprotein L)
- HNRNPUL1 (heterogeneous nuclear ribonucleoprotein U like 1)
- INTS4 (integrator complex subunit 4)
- KIF18A (kinesin family member 18A)
- KRT79 (keratin 79)
- LARS2 (leucyl-tRNA synthetase 2, mitochondrial)
- MIPEP (mitochondrial intermediate peptidase)
- MIR513A1 (microRNA 513a-1)
- MRM1 (mitochondrial rRNA methyltransferase 1)
- MRPL20 (mitochondrial ribosomal protein L20)
- MRPS26 (mitochondrial ribosomal protein S26)
- MTA1 (metastasis associated 1)
- NCOA7 (nuclear receptor coactivator 7)
- NDUFB1 (NADH:ubiquinone oxidoreductase subunit B1)
- NDUFS1 (NADH:ubiquinone oxidoreductase core subunit S1)
- NFIC (nuclear factor I C)
- NOP56 (NOP56 ribonucleoprotein)
- NOP58 (NOP58 ribonucleoprotein)
- NT5C (5', 3'-nucleotidase, cytosolic)
- NUP210 (nucleoporin 210)
- NUP54 (nucleoporin 54)
- PET100 (PET100 cytochrome c oxidase chaperone)
- PFKFB2 (6-phosphofructo-2-kinase/fructose-2,6-biphosphatase 2)
- PHYKPL (5-phosphohydroxy-L-lysine phospho-lyase)
- PLAG1 (PLAG1 zinc finger)
- POLR1A (RNA polymerase I subunit A)
- POU2F1 (POU class 2 homeobox 1)
- PRKD2 (protein kinase D2)
- PRPF40A (pre-mRNA processing factor 40A)
- PRPF8 (pre-mRNA processing factor 8)
- PSPC1 (paraspeckle component 1)
- PTGFRN (prostaglandin F2 receptor inhibitor)
- RABGAP1 (RAB GTPase activating protein 1)
- RABGAP1L (RAB GTPase activating protein 1 like)
- RBM15 (RNA binding motif protein 15)
- RBM17 (RNA binding motif protein 17)
- RCOR3 (REST corepressor 3)
- SLC25A19 (solute carrier family 25 member 19)
- SLC38A10 (solute carrier family 38 member 10)
- SLMAP (sarcolemma associated protein)
- SMYD3 (SET and MYND domain containing 3)
- STK11IP (serine/threonine kinase 11 interacting protein)
- STRIP1 (striatin interacting protein 1)
- SUPT4H1 (SPT4 homolog, DSIF elongation factor subunit)
- SURF2 (surfeit 2)
- SYNE3 (spectrin repeat containing nuclear envelope family member 3)
- TAF15 (TATA-box binding protein associated factor 15)
- TBK1 (TANK binding kinase 1)
- TFAM (transcription factor A, mitochondrial)
- TGFB2 (transforming growth factor beta 2)
- THRAP3 (thyroid hormone receptor associated protein 3)
- TMEM87A (transmembrane protein 87A)
- TMSB4Y (thymosin beta 4 Y-linked)
- TOMM20 (translocase of outer mitochondrial membrane 20)
- TOMM40 (translocase of outer mitochondrial membrane 40)
- TOMM5 (translocase of outer mitochondrial membrane 5)
- TOP1 (DNA topoisomerase I)
- TP53RK (TP53 regulating kinase)
- TREX1 (three prime repair exonuclease 1)
- TTC5 (tetratricopeptide repeat domain 5)
- TTI1 (TELO2 interacting protein 1)
- TYK2 (tyrosine kinase 2)
- UQCC1 (ubiquinol-cytochrome c reductase complex assembly factor 1)
- UQCRC1 (ubiquinol-cytochrome c reductase core protein 1)
- UQCRC2 (ubiquinol-cytochrome c reductase core protein 2)
- UQCRFS1 (ubiquinol-cytochrome c reductase, Rieske iron-sulfur polypeptide 1)
- UQCRQ (ubiquinol-cytochrome c reductase complex III subunit VII)
- WDR18 (WD repeat domain 18)
- WDR3 (WD repeat domain 3)
- XYLT2 (xylosyltransferase 2)
- YLPM1 (YLP motif containing 1)

Set: NCI-H2369
cell line derived from lung (Klijn et al., Nat. Biotechnol., 2015)
Link: https://cellmodelpassports.sanger.ac.uk/passports/SIDM00104
